GO term: ADP phosphatase activity
Species: Caenorhabditis elegans
Database: Gene Ontology annotations
Description: Catalysis of the reaction: ADP + H2O = AMP + phosphate + H+.
Identifier: GO:0043262
Synonyms: adenosine-diphosphatase activity
Parent terms: is a nucleoside diphosphate phosphatase activity
Aspect: molecular function
Evidence codes: IGI genetic interaction; IMP mutant phenotype

Genes annotated directly (1):
- mig-23 (Nucleoside-diphosphatase mig-23): enables, IGI with SGD:S000000768, SGD:S000000807 PMID:14688791; IMP PMID:14688791
